Set: Human papillomavirus type 87 putative E6 protein (gene: e6)
Species: Homo sapiens
Database: Enrichr library Virus-Host PPI P-HIPSTer 2020
Set type: human proteins that interact, or are predicted to interact, with a virus or viral protein
Resource: http://phipster.org/

Genes (11):
- GRB2 (growth factor receptor bound protein 2)
- STAT1 (signal transducer and activator of transcription 1)
- STAT3 (signal transducer and activator of transcription 3)
- ITGA4 (integrin subunit alpha 4)
- ARHGEF4 (Rho guanine nucleotide exchange factor 4)
- RBL2 (RB transcriptional corepressor like 2)
- SRC (SRC proto-oncogene, non-receptor tyrosine kinase)
- RB1 (RB transcriptional corepressor 1)
- RBL1 (RB transcriptional corepressor like 1)
- ESR1 (estrogen receptor 1)
- BAG3 (BAG cochaperone 3)
